GO term: negative regulation of cholangiocyte apoptotic process
Species: Rattus norvegicus
Database: Gene Ontology annotations
Description: Any process that stops, prevents or reduces the frequency, rate or extent of cholangiocyte apoptotic process.
Identifier: GO:1904193
Synonyms: down regulation of cholangiocyte apoptotic process; down regulation of epithelial cell of bile duct apoptotic process; down-regulation of cholangiocyte apoptotic process; down-regulation of epithelial cell of bile duct apoptotic process; downregulation of cholangiocyte apoptotic process; downregulation of epithelial cell of bile duct apoptotic process
Parent terms: is a negative regulation of epithelial cell apoptotic process; is a regulation of cholangiocyte apoptotic process
Regulates: negatively regulates cholangiocyte apoptotic process
Aspect: biological process
Evidence codes: IMP mutant phenotype

Genes annotated directly (3):
- Igf1 (insulin-like growth factor 1): involved in, IMP PMID:17531559
- Igf1r (insulin-like growth factor 1 receptor): involved in, IMP PMID:17531559
- Mtor (mechanistic target of rapamycin kinase): involved in, IMP PMID:24498161
